BL2764 (HNRNPU)
Homo sapiens, Harmonizome dataset NURSA Protein Complexes

Set type: protein complex
Association: protein-protein complex associations by identification of protein in complex recovered using IP-MS
Measurement: protein complex by immuno-precipitation followed by mass spectrometry

Genes (220):
ODR4, RPL7A, LMNA, RFC5, EEF1A1, EIF4A3, RFC4, KCNQ5, DDX39A, POLR2H, TUBB4B, POLR1E, SF3B1, DYTN, ELOA, RPA1, HCFC1, RIF1, RCOR1, XPO4, RBBP7, ANLN, MSH2, TCERG1, TUBB,
UBQLN4, CDK9, TBL1XR1, ESRP2, NUP133, NMNAT1, NOP10, MKI67, RUVBL2, NONO, CHD8, DSP, NUP153, RPLP0, EIF4A2, SF3B3, PCBP1, HSPA8, POLR1B, CDC73, GATAD2B, VIM, HNRNPA1, HSD17B4, WRNIP1,
GCN1, CDC42EP4, RACGAP1, RAVER1, U2AF1, ELOC, KDM7A, MSH6, IPO5, MAD1L1, CCAR2, PBRM1, SRP14, NHP2, XRCC6, RPL22, HSP90AB1, HNRNPM, ACTG1, DIDO1, DNM2, RFC1, HSP90AA1, RPL11, CCT8,
ECT2, CAND1, FN1, PRDX1, NOLC1, RPL10A, TPR, FLNA, NUP160, REV1, SPAG5, MAD2L1, UNC13A, DNTTIP1, TUBB2A, TRIP12, SRRT, RFC2, PRPF8, DNAJC11, HSPA5, SMARCA5, ACTG2, SFPQ, CKAP5,
SMC3, POLR1A, PARP1, DDB1, TCOF1, CDSN, HEXA, MRE11, H2BC10, ARHGEF2, PDHX, TOP1, RBM28, NUMA1, HSPA1L, OCRL, COPZ1, COIL, PFKP, DLAT, POLR1G, PRPF40A, APLP2, C1orf167, HSPA6,
POLR2E, MIDEAS, KIF14, KNSTRN, NOL9, EHMT2, TUBA3E, HNRNPR, KPNA1, SEPTIN9, FEN1, HSPA2, HLTF, RBBP5, DDX17, GTF3C1, PATL1, DLD, EPB41L2, HDAC1, HNRNPA2B1, DCD, HNRNPU, EPRS1, XRCC5,
NFRKB, C4B, MLH1, SCAPER, GNL3, PCMTD1, TUBB7P, GTF2I, RFX3, CCT4, WAC, PCBP3, RPL31, HNRNPK, RNF215, DDX52, NR2E1, MATR3, RANGAP1, RPL37A, FASN, MBD3, TOP2A, SMARCA4, TRIP13,
NDRG1, SMARCC2, POLDIP3, TUBB6, TARDBP, CCT7, RBMX, WIZ, LZTS3, NPM1, SLC46A3, MDC1, GTF2IRD1, UBTF, SMARCC1, KDM1A, RAN, IQGAP1, NUP98, HNRNPL, RGS19, PTH2R, ABCF1, TOP2B, BLM,
PWP1, PTBP1, KIF11, RPL13, RFC3, MAGED2, HSPA1B, ACACA, GNAI2, CCT2, NOL11, MTA2, TRIM29, HNRNPAB, SAMD1, HNRNPUL1, KLHL7, TUBGCP2, CPSF7, NAT10
